# mulibrey nanism

Organism: Rattus norvegicus
Source: Rat Genome Database disease ontology annotations
Evidence codes: ISO sequence orthology; ISS sequence or structural similarity

A syndrome that is characterized by global growth retardation of the muscle, liver, brain and eyes as well as constrictive pericarditis and has material basis in mutations in the TRIM37 gene.

Genes annotated directly (3):
- Pnpla7 (patatin like domain 7, lysophospholipase): ISO from ClinVar
- Trim37 (tripartite motif-containing 37): ISO from OMIM; ISO from ClinVar PMID:10888877; ISO from CTD PMID:14757854; 1 more
- Trpm3 (transient receptor potential cation channel, subfamily M, member 3): ISO from ClinVar PMID:25741868

Identifier: DOID:0050436
Synonyms: MUL; mulibrey growth disorder; mulibrey nanism syndrome; muscle liver brain eye nanism; Perheentupa syndrome; pericardial constriction and growth failure
Parent terms: is a autosomal recessive disease; is a syndrome; is a Dwarfism
